# dnm2

Organism: Homo sapiens
Source: Harmonizome dataset GeneRIF Biological Term Annotations
Set type: biological term
Association: gene-biological term associations from literature-supported statements describing functions of genes
Measurement: association by literature curation

dynamin 2. Dynamins represent one of the subfamilies of GTP-binding proteins. These proteins share considerable sequence similarity over the N-terminal portion of the molecule, which contains the GTPase domain. Dynamins are associated with microtubules. They have been implicated in cell processes such as endocytosis and cell motility, and in alterations of the membrane that accompany certain activities such as bone resorption by osteoclasts. Dynamins bind many proteins that bind actin and other cytoskeletal proteins. Dynamins can also self-assemble, a process that stimulates GTPase activity. Five alternatively spliced transcripts encoding different proteins have been described. Additional alternatively spliced transcripts may exist, but their full-length nature has not been determined. [provided by RefSeq, Jun 2010] (NCBI Entrez Gene Database, 1785)

Genes (5):
APP BIN1 DNM2 HIF1A SMARCB1
